SYDE1
Homo sapiens, miEAA, NPInter mature

microRNAs (10):
- hsa-miR-1913
- hsa-miR-650
- hsa-miR-1321
- hsa-miR-149-3p
- hsa-miR-193b-3p
- hsa-miR-155-3p
- hsa-miR-324-3p
- hsa-miR-1914-3p
- hsa-miR-629-3p
- hsa-miR-217-5p
